Organism: Rattus norvegicus
Source: miEAA, GO Annotations mature

microRNAs (1):
rno-miR-133a-3p

microRNA set: negative regulation of inositol 1,4,5-trisphosphate-sensitive calcium-release channel activity (GO:0031586)
